negative regulation of ryanodine-sensitive calcium-release channel activity (GO:0060315)
Homo sapiens, miEAA, GO Annotations indirect mature

microRNAs (351):
hsa-let-7a-2-3p hsa-let-7a-3p hsa-let-7b-3p hsa-let-7c-3p hsa-let-7f-1-3p hsa-let-7f-2-3p hsa-let-7f-5p hsa-let-7g-3p hsa-miR-1-3p hsa-miR-103a-3p hsa-miR-106a-3p hsa-miR-106b-5p hsa-miR-1185-1-3p hsa-miR-1185-2-3p hsa-miR-1193 hsa-miR-1207-5p hsa-miR-1208 hsa-miR-122-5p hsa-miR-1227-3p hsa-miR-122b-3p hsa-miR-1237-5p hsa-miR-1245b-5p hsa-miR-1246 hsa-miR-1250-3p hsa-miR-1253
hsa-miR-1261 hsa-miR-1266-5p hsa-miR-1275 hsa-miR-1276 hsa-miR-1277-5p hsa-miR-1279 hsa-miR-128-3p hsa-miR-129-5p hsa-miR-1290 hsa-miR-1304-5p hsa-miR-1305 hsa-miR-130a-3p hsa-miR-130b-3p hsa-miR-1324 hsa-miR-137-3p hsa-miR-142-3p hsa-miR-142-5p hsa-miR-143-3p hsa-miR-1468-3p hsa-miR-148b-3p hsa-miR-151a-5p hsa-miR-151b hsa-miR-15a-5p hsa-miR-15b-5p hsa-miR-16-5p
hsa-miR-17-5p hsa-miR-181a-5p hsa-miR-181b-5p hsa-miR-181c-5p hsa-miR-181d-5p hsa-miR-1827 hsa-miR-185-5p hsa-miR-1909-3p hsa-miR-1911-5p hsa-miR-1914-3p hsa-miR-1915-5p hsa-miR-193b-5p hsa-miR-195-5p hsa-miR-196a-5p hsa-miR-196b-5p hsa-miR-197-3p hsa-miR-1972 hsa-miR-19a-3p hsa-miR-19a-5p hsa-miR-19b-1-5p hsa-miR-19b-2-5p hsa-miR-19b-3p hsa-miR-206 hsa-miR-21-3p hsa-miR-21-5p
hsa-miR-211-3p hsa-miR-218-5p hsa-miR-24-3p hsa-miR-25-3p hsa-miR-26b-5p hsa-miR-27b-3p hsa-miR-29a-3p hsa-miR-29b-3p hsa-miR-29c-3p hsa-miR-301a-3p hsa-miR-301b-3p hsa-miR-302c-5p hsa-miR-30a-3p hsa-miR-30d-3p hsa-miR-30e-3p hsa-miR-3123 hsa-miR-3125 hsa-miR-3136-5p hsa-miR-3142 hsa-miR-3148 hsa-miR-3150b-3p hsa-miR-3163 hsa-miR-3167 hsa-miR-3171 hsa-miR-3184-5p
hsa-miR-3185 hsa-miR-32-5p hsa-miR-320a-3p hsa-miR-335-3p hsa-miR-335-5p hsa-miR-33a-3p hsa-miR-340-5p hsa-miR-34a-5p hsa-miR-3606-3p hsa-miR-3613-3p hsa-miR-3616-3p hsa-miR-3617-5p hsa-miR-3622b-5p hsa-miR-363-3p hsa-miR-3659 hsa-miR-3665 hsa-miR-3666 hsa-miR-367-3p hsa-miR-3672 hsa-miR-3680-3p hsa-miR-369-3p hsa-miR-374a-5p hsa-miR-374b-5p hsa-miR-374c-5p hsa-miR-375-3p
hsa-miR-382-3p hsa-miR-382-5p hsa-miR-3916 hsa-miR-3925-5p hsa-miR-3974 hsa-miR-3978 hsa-miR-410-3p hsa-miR-423-5p hsa-miR-424-5p hsa-miR-4253 hsa-miR-4260 hsa-miR-4261 hsa-miR-4262 hsa-miR-4270 hsa-miR-4271 hsa-miR-4280 hsa-miR-4282 hsa-miR-4291 hsa-miR-4295 hsa-miR-4304 hsa-miR-4306 hsa-miR-4310 hsa-miR-4311 hsa-miR-432-3p hsa-miR-433-3p
hsa-miR-4428 hsa-miR-4439 hsa-miR-4441 hsa-miR-4453 hsa-miR-4488 hsa-miR-4496 hsa-miR-450a-2-3p hsa-miR-450b-5p hsa-miR-4514 hsa-miR-4518 hsa-miR-451b hsa-miR-4530 hsa-miR-4538 hsa-miR-454-3p hsa-miR-4639-3p hsa-miR-4639-5p hsa-miR-4644 hsa-miR-4649-5p hsa-miR-4650-5p hsa-miR-4659a-3p hsa-miR-4659b-3p hsa-miR-4662a-3p hsa-miR-4665-5p hsa-miR-4668-5p hsa-miR-4671-3p
hsa-miR-4678 hsa-miR-4688 hsa-miR-4692 hsa-miR-4693-3p hsa-miR-4696 hsa-miR-4697-5p hsa-miR-4699-3p hsa-miR-4709-3p hsa-miR-4711-5p hsa-miR-4725-3p hsa-miR-4729 hsa-miR-4733-3p hsa-miR-4736 hsa-miR-4742-3p hsa-miR-4760-3p hsa-miR-4761-5p hsa-miR-4763-3p hsa-miR-4770 hsa-miR-4773 hsa-miR-4777-5p hsa-miR-4783-5p hsa-miR-4784 hsa-miR-4789-5p hsa-miR-4802-3p hsa-miR-486-3p
hsa-miR-490-5p hsa-miR-491-3p hsa-miR-493-3p hsa-miR-493-5p hsa-miR-495-5p hsa-miR-497-5p hsa-miR-498-5p hsa-miR-501-3p hsa-miR-5011-5p hsa-miR-502-3p hsa-miR-502-5p hsa-miR-505-5p hsa-miR-507 hsa-miR-510-5p hsa-miR-511-3p hsa-miR-513a-3p hsa-miR-513c-3p hsa-miR-5187-5p hsa-miR-518d-5p hsa-miR-518e-5p hsa-miR-518f-5p hsa-miR-5192 hsa-miR-5194 hsa-miR-5197-3p hsa-miR-519a-5p
hsa-miR-519b-5p hsa-miR-519c-5p hsa-miR-520c-5p hsa-miR-520g-5p hsa-miR-522-5p hsa-miR-523-5p hsa-miR-526a-5p hsa-miR-539-5p hsa-miR-541-3p hsa-miR-541-5p hsa-miR-543 hsa-miR-548a-3p hsa-miR-548ag hsa-miR-548ai hsa-miR-548aj-5p hsa-miR-548an hsa-miR-548ar-3p hsa-miR-548aw hsa-miR-548az-3p hsa-miR-548ba hsa-miR-548c-3p hsa-miR-548e-3p hsa-miR-548f-3p hsa-miR-548f-5p hsa-miR-548g-5p
hsa-miR-548x-5p hsa-miR-550b-2-5p hsa-miR-557 hsa-miR-5572 hsa-miR-5580-3p hsa-miR-5582-3p hsa-miR-5589-3p hsa-miR-5590-3p hsa-miR-5590-5p hsa-miR-561-5p hsa-miR-564 hsa-miR-5681a hsa-miR-5682 hsa-miR-5692b hsa-miR-5692c hsa-miR-5696 hsa-miR-570-3p hsa-miR-570-5p hsa-miR-5700 hsa-miR-577 hsa-miR-579-3p hsa-miR-583 hsa-miR-585-5p hsa-miR-586 hsa-miR-589-3p
hsa-miR-595 hsa-miR-598-3p hsa-miR-6077 hsa-miR-6079 hsa-miR-6088 hsa-miR-6124 hsa-miR-613 hsa-miR-619-3p hsa-miR-625-5p hsa-miR-634 hsa-miR-641 hsa-miR-648 hsa-miR-6503-3p hsa-miR-6505-5p hsa-miR-653-5p hsa-miR-654-5p hsa-miR-655-3p hsa-miR-664a-3p hsa-miR-664b-3p hsa-miR-6721-5p hsa-miR-6722-3p hsa-miR-6728-5p hsa-miR-6729-5p hsa-miR-6734-5p hsa-miR-6738-5p
hsa-miR-6743-5p hsa-miR-6751-5p hsa-miR-6752-5p hsa-miR-6754-5p hsa-miR-6760-3p hsa-miR-6765-5p hsa-miR-6780b-5p hsa-miR-6783-5p hsa-miR-6792-5p hsa-miR-6795-5p hsa-miR-6803-5p hsa-miR-6808-5p hsa-miR-6830-5p hsa-miR-6835-3p hsa-miR-6835-5p hsa-miR-6838-5p hsa-miR-6841-3p hsa-miR-6842-5p hsa-miR-6845-3p hsa-miR-6846-5p hsa-miR-6848-5p hsa-miR-6859-5p hsa-miR-6862-5p hsa-miR-6864-3p hsa-miR-6867-5p
hsa-miR-6871-3p hsa-miR-6873-5p hsa-miR-6882-5p hsa-miR-6887-5p hsa-miR-6893-5p hsa-miR-7-5p hsa-miR-7109-5p hsa-miR-7110-5p hsa-miR-7112-3p hsa-miR-7157-5p hsa-miR-7703 hsa-miR-7851-3p hsa-miR-7856-5p hsa-miR-8055 hsa-miR-873-3p hsa-miR-876-5p hsa-miR-889-3p hsa-miR-890 hsa-miR-891b hsa-miR-92a-3p hsa-miR-92b-3p hsa-miR-93-5p hsa-miR-940 hsa-miR-943 hsa-miR-9500
hsa-miR-98-3p
